# cyclin-dependent protein kinase holoenzyme complex

Organism: Schizosaccharomyces pombe
Source: Gene Ontology annotations
Aspect: cellular component
Evidence codes: EXP inferred from experiment; IBA biological aspect of ancestor; IDA direct assay; IEA electronic annotation; IPI physical interaction

Cyclin-dependent protein kinases (CDKs) are enzyme complexes that contain a kinase catalytic subunit associated with a regulatory cyclin partner.

Genes annotated directly (7):
- cdc2 (cyclin-dependent protein kinase Cdk1/Cdc2): part of, IPI with cdc13 PMID:2682257; IDA PMID:3322810; IBA
- cdk11 (Cdk11-cyclinL compex kinase subunit Cdk11): part of, IDA PMID:23122962
- cdk9 (P-TEFb-associated cyclin-dependent protein kinase Cdk9): part of, IPI with pch1 PMID:12904290; IBA
- cig2 (G1/S-specific B-type cyclin Cig2): part of, EXP PMID:9552380; IBA
- lcp1 (cyclin L family cyclin): part of, IDA PMID:23122962
- pch1 (P-TEFB-associated cyclin T Pch1): part of, IPI with cdk9 PMID:12904290; IDA PMID:9115279
- suc1 (cyclin-dependent protein kinase regulatory subunit Suc1): part of, IDA PMID:3322810; IBA; IEA

Genes annotated directly: part of, IBA (10):
- pas1 (cyclin Pas1)
- psl1 (pho85 family cyclin)
- srb10 (mediator complex cyclin-dependent protein kinase subunit Srb10)
- crs1 (cyclin Crs1)
- clg1 (cyclin Clg1)
- cdc13 (G2/M B-type cyclin Cdc13)
- pef1 (cyclin-dependent protein kinase Pho85/PhoA-like Pef1)
- rem1 (meiosis specific cyclin Rem1)
- cig1 (G1/S-specific B-type cyclin Cig1)
- puc1 (G1 cyclin Puc1)

Further genes annotated to more specific terms (14):
- ssl1 (transcription factor TFIIH complex subunit Ssl1)
- mcs6 (transcription factor TFIIH associated cyclin-dependent protein kinase Mcs6)
- lsk1 (P-TEFb-associated cyclin-dependent protein kinase Lsk1)
- tfb1 (transcription factor TFIIH complex subunit Tfb1)
- lsg1 (Lsk1 complex gamma subunit lsg1)
- tfb4 (transcription factor TFIIH complex subunit Tfb4)
- lsc1 (Lsk1 associated cyclin)
- pmh1 (transcription factor TFIIK complex ubiquitin-protein ligase E3 subunit, Pmh1)
- rad15 (transcription factor TFIIH complex subunit Rad15)
- ptr8 (transcription factor TFIIH complex ERCC-3 subunit Ptr8)
- tfb5 (transcription factor TFIIH complex subunit Tfb5)
- tfb2 (transcription factor TFIIH complex subunit Tfb2)
- mcs2 (transcription factor TFIIH complex cyclin Mcs2)
- tfb6 (transcription factor TFIIH complex subunit Tfb6)

Identifier: GO:0000307
Synonyms: CDK holoenzyme
Parent terms: is a serine/threonine protein kinase complex
Child terms with annotated genes: nuclear cyclin-dependent protein kinase holoenzyme complex (16)
